Organism: Rattus norvegicus
Source: miEAA, GO Annotations mature

microRNAs (1):
- rno-miR-181c-5p

microRNA set: negative regulation of interleukin-2 production (GO:0032703)
